# [4Fe-4S] cluster assembly

Organism: Candida albicans SC5314
Source: Gene Ontology annotations
Aspect: biological process
Evidence codes: IBA biological aspect of ancestor

The incorporation of four iron atoms and four sulfur atoms into an iron-sulfur cluster.

Genes annotated directly (1):
- CAALFM_C113790CA (uncharacterized protein): involved in, IBA

Identifier: GO:0044572
Synonyms: 4Fe-4S cluster assembly
Parent terms: is a iron-sulfur cluster assembly
